microRNA set: ACGGGAA
Species: Homo sapiens
Database: miEAA, miRBase Seed family mature

microRNAs (1):
- hsa-miR-4681
